# protein-RNA complex remodeling

Organism: Saccharomyces cerevisiae S288C
Source: Gene Ontology annotations
Aspect: biological process
Evidence codes: IDA direct assay; IMP mutant phenotype

The acquisition, loss, or modification of macromolecules within a protein-RNA complex, resulting in the alteration of an existing complex.

Genes annotated directly (3):
- REA1 (AAA family ATPase midasin): involved in, IDA (has input preribosome, large subunit precursor) PMID:20542003; IMP (has input preribosome, large subunit precursor) PMID:20542003; IMP (has input preribosome, large subunit precursor) PMID:24240281
- YTM1 (Ytm1p): involved in, IDA (has input preribosome, large subunit precursor) PMID:20542003
- RSA4 (Rsa4p): involved in, IMP (has input preribosome, large subunit precursor) PMID:19737519

Identifier: GO:0110136
Synonyms: protein-RNA complex remodelling
Parent terms: is a protein-containing complex remodeling; is a protein-RNA complex organization
